Gene list: Microcalcification
Species: Homo sapiens
Database: Harmonizome dataset DisGeNET Gene-Phenotype Associations
Link: https://www.disgenet.org/browser/0/1/0/C0521174
Set type: phenotype
Association: gene-phenotype associations curated from genetic association studies
Measurement: genetic association by data aggregation from genome-wide association and other genetic association studies

Genes (42):
SNAI2, NOTCH1, TIMP1, JAK2, AHSG, POMC, COL1A1, CCL2, PDGFB, PYCARD, TP53, RIPK3, ITGB2, EPO, ITGB1, CASP3, LSP1, IL1B, TGFB1, XPR1, C6, IL18, PTPN6, SLC20A2, ALPL,
TIMP2, GALNT3, SPP1, COL18A1, MMP9, CTC1, FCGR1A, DMD, KL, PDGFRB, LCN2, SPN, SLC22A6, FGF23, LY86, BGLAP, MMP2
